GO term: mitotic actomyosin contractile ring
Species: Schizosaccharomyces pombe
Database: Gene Ontology annotations
Description: A cytoskeletal structure composed of actin filaments, myosin, and myosin-associated proteins that forms beneath the plasma membrane of many cells, including animal cells and yeast cells, in a plane perpendicular to the axis of the mitotic spindle, i.e. the cell division plane. Ring contraction is associated with centripetal growth of the membrane that divides the cytoplasm of the two future daughter cells. In animal cells, the mitotic contractile ring is located inside the plasma membrane at the location of the cleavage furrow. In budding fungal cells, e.g. mitotic S. cerevisiae cells, the mitotic contractile ring forms beneath the plasma membrane at the mother-bud neck before mitosis.
Identifier: GO:0110085
Parent terms: is a actomyosin contractile ring
Child terms with annotated genes: mitotic actomyosin contractile ring, proximal layer (15); mitotic actomyosin contractile ring, intermediate layer (17); mitotic actomyosin contractile ring, distal actin filament layer (5)
Aspect: cellular component
Evidence codes: EXP inferred from experiment; IBA biological aspect of ancestor; IDA direct assay; IEA electronic annotation

Genes annotated directly (44):
- adf1 (cofilin): is active in, IDA PMID:16467379; IDA PMID:22024167
- rga2 (putative Rho-type GTPase-activating protein Rga2): is active in, IDA PMID:18793338
- spa2 (GTPase-activating protein): is active in, IDA (existence overlaps mitotic anaphase B) PMID:25428987
- sec8 (exocyst complex subunit Exo4): is active in, IDA PMID:29930085
- cdc42 (Rho family GTPase Cdc42): is active in, IDA PMID:29930085
- nod1 (protein Nod1): is active in, IDA (existence overlaps mitotic M phase) PMID:23349808; EXP PMID:23966468
- ain1 (alpha-actinin): is active in, IDA PMID:11294907; IDA PMID:14602073
- cdc8 (tropomyosin): is active in, IDA PMID:1436080; IDA PMID:14602073; IDA PMID:17452625; IDA PMID:20705466; 2 more
- sid2 (serine/threonine protein kinase (NDR family) Sid2): is active in, IDA (existence overlaps mitotic anaphase B) PMID:25501814; IDA (existence overlaps mitotic telophase) PMID:25501814
- pxl1 (paxillin-like protein Pxl1): is active in, IDA PMID:18256290; IDA PMID:18272786; IDA (existence overlaps mitotic anaphase B) PMID:25428987; IDA PMID:30332655
- shk1 (PAK-like kinase Shk1): is active in, IDA PMID:19029336; EXP (existence overlaps mitotic M phase) PMID:37746062
- bgs4 (cell wall and secondary septum 1,6 branched 1,3-beta-glucan synthase catalytic subunit Bgs4): is active in, IDA PMID:29930085
- rga7 (Rho-type GTPase-activating protein Rga7): is active in, IDA (existence overlaps mitotic M phase) PMID:21885283
- rng2 (IQ motif containing GTPase activating protein): is active in, IDA PMID:16864655; IDA PMID:19713940; IDA (existence overlaps mitotic metaphase) PMID:38041816; IDA PMID:9635188; 1 more
- fic1 (contractile ring-membrane anchor Fic1): is active in, IDA (existence overlaps mitotic M phase) PMID:19139265; IDA (existence overlaps mitotic M phase) PMID:23093943; IDA PMID:32878942
- cdc12 (cytokinetic formin Cdc12): is active in, IDA PMID:14602073; IDA PMID:16864655; IDA (existence overlaps mitotic cytokinesis) PMID:24115772; IDA PMID:24790095; 2 more
- mid1 (anillin-related medial ring protein Mid1): is active in, IDA PMID:16864655; IDA PMID:18378776; IDA PMID:24790095; IDA (existence overlaps mitotic metaphase) PMID:30853434; 1 more
- myo2 (myosin II heavy chain myo2): is active in, IDA PMID:10022828; IDA PMID:10769212; IDA PMID:14602073; IDA PMID:16864655; 2 more
- gef1 (RhoGEF for Cdc42 (Gef1)): is active in, IDA PMID:26941334; IDA PMID:29930085; IDA PMID:31591131
- paa1 (serine/threonine protein phosphatase PP2A scaffold subunit Paa1): is active in, IDA (existence overlaps mitotic anaphase B) PMID:22119525
- par1 (serine/threonine protein phosphatase PP2A regulatory subunit B-56 Par1): is active in, IDA (existence overlaps mitotic anaphase) PMID:11707284
- dma1 (mitotic spindle checkpoint ubiquitin ligase Dma1): is active in, EXP PMID:34674264
- rng9 (protein Rng9): is active in, IDA PMID:24798735
- rgf3 (RhoGEF for Rho1, Rgf3): is active in, IDA (existence overlaps mitotic anaphase B) PMID:25428987
- myo51 (myosin type V): is active in, IDA PMID:24798735
- crn1 (coronin Crn1): is active in, IDA PMID:11231572
- cdc4 (myosin II light chain cdc4): is active in, IDA PMID:10022828; IDA PMID:14602073; IDA PMID:16864655; IDA PMID:7622565; 2 more | located in, IEA
- blt1 (ubiquitin domain-like protein Blt1): is active in, IDA (existence overlaps mitotic M phase) PMID:23349808; IDA (existence overlaps mitotic M phase) PMID:24790095
- clp1 (Cdc14 family protein phosphatase Clp1): is active in, IDA (existence overlaps mitotic M phase) PMID:16085489; IDA PMID:18378776; IDA PMID:18951025
- pck1 (protein kinase C (PKC)-like Pck1): is active in, EXP (existence overlaps mitotic M phase) PMID:37746062
- ppb1 (calcium-dependent serine/threonine protein phosphatase calcineurin catalytic subunit Ppb1): is active in, IDA PMID:30332655
- rng8 (protein Rng8): is active in, IDA PMID:24798735
- for3 (formin For3): is active in, IDA (existence overlaps mitotic anaphase A) PMID:24127216; IDA (existence overlaps mitotic anaphase B) PMID:24127216; IBA
- imp2 (F-BAR domain protein Imp2): is active in, IDA (existence overlaps mitotic M phase) PMID:21885283; IDA (existence overlaps mitotic anaphase B) PMID:25428987; EXP (existence overlaps mitotic telophase) PMID:36287824; IDA PMID:9786952
- gef2 (RhoGEF Gef2): is active in, IDA (existence overlaps mitotic M phase) PMID:23349808; IDA PMID:23966468
- rlc1 (myosin II regulatory light chain Rlc1): is active in, IDA PMID:11056543; IDA PMID:11069761; IDA PMID:14602073; IDA PMID:16864655
- cyk3 (cytokinesis protein Cyk3): is active in, IDA (existence overlaps mitotic M phase) PMID:22573890; IDA (existence overlaps mitotic M phase) PMID:23093943; IBA
- myp2 (Myo3-like myosin II heavy chain myp2): is active in, IDA PMID:10769212; IDA PMID:14602073; IDA PMID:16864655; IDA PMID:26092938; 2 more
- pom2 (DYRK family protein kinase Pom2): is active in, IDA (existence overlaps mitotic anaphase B) PMID:22174761
- hob1 (BAR adaptor protein Hob1): is active in, IDA PMID:15615784
- kin1 (MARK/PAR-1 kinase Kin1): is active in, EXP (existence overlaps mitotic M phase) PMID:37746062
- nak1 (PAK-like kinase Nak1): is active in, IDA PMID:15731009
- cdc15 (F-BAR domain protein Cdc15): is active in, IDA PMID:14602073; IDA (existence overlaps mitotic metaphase) PMID:16687577; IDA PMID:16864655; IDA PMID:18378776; 3 more
- rng3 (UCS-domain protein Rng3): is active in, IDA PMID:10852821; IDA PMID:15504913; IDA (existence overlaps mitotic anaphase B) PMID:15504913; IDA (existence overlaps mitotic telophase) PMID:15504913

Further genes annotated to more specific terms (9):
act1, fim1, mto1, pom1, rad24, spn1, spn2, spn3, spn4
